# mir-124

Organism: Rattus norvegicus
Source: miEAA, miRBase Family precursor

microRNAs (3):
- rno-mir-124-2
- rno-mir-124-1
- rno-mir-124-3
